# StemCell_Almstrup04_138genes

Organism: Homo sapiens
Source: GeneSigDB
Tissue: Stem Cell
Study organism: Human
Platform: Custom cDNA Array
Source paper: PMID 15256440, tableS11

Supplementary Table 1 - Genes found up-regulated in testicular samples with CIS (fold change)

Genes (84):
- ACSM1 (acyl-CoA synthetase medium chain family member 1)
- ALPL (alkaline phosphatase, biomineralization associated)
- ANXA3 (annexin A3)
- CCDC60 (coiled-coil domain containing 60)
- CDH1 (cadherin 1)
- CFI (complement factor I)
- CHST2 (carbohydrate sulfotransferase 2)
- COL22A1 (collagen type XXII alpha 1 chain)
- CPEB1 (cytoplasmic polyadenylation element binding protein 1)
- DDIT4L (DNA damage inducible transcript 4 like)
- DNAAF4 (dynein axonemal assembly factor 4)
- DOCK11 (dedicator of cytokinesis 11)
- DPPA5 (developmental pluripotency associated 5)
- DSP (desmoplakin)
- DYSF (dysferlin)
- E2F1 (E2F transcription factor 1)
- EFEMP1 (EGF-like fibulin extracellular matrix protein 1)
- ELOVL6 (ELOVL fatty acid elongase 6)
- ELP2 (elongator acetyltransferase complex subunit 2)
- ESRP1 (epithelial splicing regulatory protein 1)
- ETV4 (ETS variant transcription factor 4)
- ETV5 (ETS variant transcription factor 5)
- GLDC (glycine decarboxylase)
- ITM2C (integral membrane protein 2C)
- KHDC3L (KH domain containing 3 like, subcortical maternal complex member)
- KIT (KIT proto-oncogene, receptor tyrosine kinase)
- KLRG2 (killer cell lectin like receptor G2)
- L1TD1 (LINE1 type transposase domain containing 1)
- LIN28A (lin-28 RNA binding posttranscriptional regulator A)
- LRP4 (LDL receptor related protein 4)
- LYPD6B (LY6/PLAUR domain containing 6B)
- MNX1 (motor neuron and pancreas homeobox 1)
- MPHOSPH6 (M-phase phosphoprotein 6)
- MYBL2 (MYB proto-oncogene like 2)
- MYCL (MYCL proto-oncogene, bHLH transcription factor)
- MYCN (MYCN proto-oncogene, bHLH transcription factor)
- MYO5A (myosin VA)
- NANOG (Nanog homeobox)
- NANOS3 (nanos C2HC-type zinc finger 3)
- NDFIP2 (Nedd4 family interacting protein 2)
- NFE2L3 (NFE2 like bZIP transcription factor 3)
- NSMAF (neutral sphingomyelinase activation associated factor)
- OSBPL3 (oxysterol binding protein like 3)
- PDPN (podoplanin)
- PHLDA3 (pleckstrin homology like domain family A member 3)
- PIF1 (PIF1 5'-to-3' DNA helicase)
- PIM2 (Pim-2 proto-oncogene, serine/threonine kinase)
- PLBD1 (phospholipase B domain containing 1)
- POU5F1 (POU class 5 homeobox 1)
- PRDM1 (PR/SET domain 1)
- PROCR (protein C receptor)
- PUDP (pseudouridine 5'-phosphatase)
- RAB15 (RAB15, member RAS oncogene family)
- RAP1GAP2 (RAP1 GTPase activating protein 2)
- RESF1 (retroelement silencing factor 1)
- RNF125 (ring finger protein 125)
- SALL4 (spalt like transcription factor 4)
- SCGB3A2 (secretoglobin family 3A member 2)
- SEMA3A (semaphorin 3A)
- SLC25A16 (solute carrier family 25 member 16)
- SLC35A2 (solute carrier family 35 member A2)
- SLC38A1 (solute carrier family 38 member 1)
- SLC43A1 (solute carrier family 43 member 1)
- SLC66A3 (solute carrier family 66 member 3)
- SLC7A3 (solute carrier family 7 member 3)
- SNX10 (sorting nexin 10)
- SOX17 (SRY-box transcription factor 17)
- SOX4 (SRY-box transcription factor 4)
- ST6GAL1 (ST6 beta-galactoside alpha-2,6-sialyltransferase 1)
- TCL1A (TCL1 family AKT coactivator A)
- TCL1B (TCL1 family AKT coactivator B)
- TEAD4 (TEA domain transcription factor 4)
- TENT5B (terminal nucleotidyltransferase 5B)
- TFAP2C (transcription factor AP-2 gamma)
- TFCP2L1 (transcription factor CP2 like 1)
- TIMELESS (timeless circadian regulator)
- TMEM51 (transmembrane protein 51)
- TMF1 (TATA element modulatory factor 1)
- TRNP1 (TMF1 regulated nuclear protein 1)
- UGCG (UDP-glucose ceramide glucosyltransferase)
- UNG (uracil DNA glycosylase)
- UPP1 (uridine phosphorylase 1)
- WDHD1 (WD repeat and HMG-box DNA binding protein 1)
- XBP1 (X-box binding protein 1)
